Organism: Dictyostelium discoideum
Source: Gene Ontology annotations
Aspect: cellular component
Evidence codes: IBA biological aspect of ancestor

Genes annotated directly (1):
- mocs2s (molybdenum cofactor synthesis protein 2 small subunit): part of, IBA

GO term: molybdopterin adenylyltransferase complex
A heterotetrameric protein complex which adenylates two molecules of the sulfur carrier subunit of the molybdopterin cofactor synthase using ATP as part of molybdopterin cofactor (Moco) biosynthesis. In E. coli the subunits are MoeB and MoaD; in human the subunits are MOCS3 and MOCS2A. Moco biosynthesis and its constituent molecules are evolutionarily conserved.
Identifier: GO:1990133
Synonyms: molybdopterin cofactor (Moco) biosynthesis adenylyltransferase complex; MPT adenylyltransferase complex
Parent terms: is a adenylyltransferase complex; part of cytosol
